Transcription factor: ELF1 (E74 like ETS transcription factor 1)
Organism: Homo sapiens
Source: UniBind robust binding sites (part 4 of 8)
Method: ChIP-seq peaks with a well-placed motif match, within 1000 bases of a transcription start site; from most of the collection's experiments

Genes with a site, most supported first, continued:
CHID1, SMPD1, TRIM3, TPP1, PPFIBP2, SYT9-AS1, WEE1, SBF2, ARL14EP, ARL14EP-DT, NAT10, IFTAP, RAG2, ENSG00000255007, AP000640.1, SYT7, LINC02733, HNRNPUL2, HNRNPUL2-BSCL2, DNAJC4, RPS6KA4, ARL2, ARL2-SNX15, EHBP1L1, ENSG00000289339,
MAP3K11, SIPA1, RNASEH2C, CCDC85B, KDM2A, PITPNM1, PPP6R3, FAM86C1P, ENSG00000291186, PICALM, ENSG00000254699, CEP126, CUL5, AP003307.1, ZC3H12C, ALG9, NINJ2-AS1, ERC1, AC004803.1, AC005865.2, ENSG00000291189, ENSG00000272921, LTBR, TAPBPL, CD27-AS1,
STYK1, SMIM10L1, AC134349.1, BCL2L14, GPR19, GPRC5D-AS1, ATF7IP, ENSG00000244573, ENSG00000290040, STRAP, ENSG00000276058, PKP2, KANSL2, TUBA1A, TROAP, NR4A1, KRT18, IGFBP6, MAP3K12, ATP5F1B, ARHGEF25, CYP27B1, TSFM, USP15, MIR6125,
TBC1D30, LINC02420, CPSF6, AC010201.1, ENSG00000257512, LTA4H, IKBIP, APAF1, DRAM1, PAH, UNG, MVK, MMAB, TCHP, PPTC7, WSB2, RNU4-1, ACADS, SPPL3, RNF34, AC084018.1, HIP1R, MPHOSPH9, MTRFR, CCDC92,
ZNF664, ENSG00000274874, NOC4L, DDX51, AC131212.1, TPTE2-AS1, CRYL1, IFT88, LOC105370103, XPO4, ZDHHC20, SACS, ENSG00000261485, ENSG00000289302, KPNA3, AL136301.1, INTS6, RPS4XP16, SPRY2, FARP1, AL442128.2, AL139384.2, DAD1, RBM23, ENSG00000237054,
HOMEZ, PSME1, DHRS1, NOP9, COCH, AP4S1, STRN3, AL352984.1, CDKL1, AL359397.1, BMP4, KTN1, KTN1-AS1, TOMM20L, ENSG00000258658, TIMM9, KIAA0586, MTHFD1, ENSG00000234911, AL139022.2, ZFYVE26, SUSD6, TTC9-DT, ENSG00000259115, RBM25,
ENSG00000258813, ENSG00000252839, ENSG00000258376, PTPN21, RIN3, ITPK1, MIR151B, MIR345, LINC00239, PPP2R5C, ENSG00000259088, CINP, TECPR2, ADSS1, AKT1, ENSG00000238275, ENSG00000276210, AVEN, ENSG00000137843, ENSG00000251161, EXD1, CHP1, HAUS2, LRRC57, ENSG00000285942,
EIF3J, SQOR, LYSMD2, TMOD2, RAB27A, VPS13C, ENSG00000259251, AC007950.2, SMAD3, UACA, CELF6, ENSG00000273025, CSK, SCAMP5, PTPN9, ENSG00000246877, ENSG00000278991, LINGO1, WHAMM, HDGFL3, PDE8A, RN7SL346P, MAN2A2, ENSG00000259424, IGF1R,
SPATA41, STUB1, GFER, PKD1, MIR3180-5, TBC1D24, ZG16B, FLYWCH1, GLIS2, MGRN1, SEC14L5, ABAT, CARHSP1, CARHSP1-DT, TXNDC11, ENSG00000262420, RRN3, ENSG00000260735, SMG1, ENSG00000260352, LDAF1, DNAH3, XPO6, ENSG00000205534, ENSG00000279583,
TAOK2, ZNF785, AC093249.2, CTF1, KAT8, AC135050.5, PYCARD, N4BP1, ENSG00000289119, MT1F, DOK4, CNOT1, SLC38A7, ENSG00000246898, TK2, PLEKHG4, NFATC3, NQO1, NQO1-DT, MLKL, SNAI3, CDT1, ENSG00000256982, VPS9D1, AC144836.1,
PAFAH1B1, CTNS, SHPK, ENSG00000262304, ATP2A3, PLD2, MINK1, EIF5A, TNK1, CD68, CYB5D1, AURKB, CTC1, NDEL1, MAP2K4, RPL21P122, HS3ST3B1, UBB, FLII, SPECC1, LYRM9, ENSG00000266202, SNORD42B, FAM222B, BLMH,
TAF15, AC015849.2, ACACA, ENSG00000265460, GRB7, KANSL1, KANSL1-AS1, ANKRD40, COIL, AKAP1-DT, CUEDC1, SKA2, PRR11, RNU6-450P, HEATR6, ENSG00000267416, AC025048.1, INTS2, GNA13, PRKCA, ARSG, SLC16A6, ENSG00000228639, LINC01152, ENSG00000227036,
H3-3B, UBALD2, RHBDF2, SEPTIN9-DT, C1QTNF1-AS1, AC100791.2, FASN, SMCHD1, CBX3P2, TGIF1, RALBP1, ENSG00000266955, AC018697.1, RNF138, ENSG00000265008, RPRD1A, FHOD3, SMAD7, SMAD4, ENSG00000289868, RAB27B, GPX4, ADAMTSL5, AC005256.1, ATP8B3,
CSNK1G2, BTBD2, ENSG00000275468, SLC39A3, ENSG00000267001, GNA15-DT, EEF2, LRG1, ENSG00000267385, NDUFA11, RANBP3, RANBP3-DT, SLC25A23, MCOLN1, MIR4322, S1PR2, ICAM5, TMED1, C19orf38, RAB3D, TMEM205, ZNF433-AS1, ENSG00000286098, ENSG00000257355, ZNF878,
ZNF44, ZNF442, ZNF799, ENSG00000268744, NACC1, ZSWIM4, MIR27A, MIR23A, MIR24-2, GIPC1, AKAP8, GTPBP3, IFI30, LSM4, REX1BD, TMEM161A, ZNF730, KCTD15, MIR4530, TIMM50, ZNF575, PINLYP, RELB, FOSB, GIPR,
ENSG00000279407, TMEM160, ZC3H4, MIR3190, KPTN, ENSG00000268061, BAX, PTH2, ALDH16A1, AC010325.2, AC008750.5, ZNF880, ZNF665, ENSG00000228323, PRPF31, TFPT, PPP6R1, ZNF628, ENSG00000269859, ZNF582, ZNF582-DT, ZNF544, ENSG00000283515, ADI1, LOC124907725,
HPCAL1, RAD51AP2, PUM2, SLC5A6, ATRAID, LCLAT1, RPS27A, CLHC1, LINC00309, SERTAD2, SLC1A4, LINC01816, LINC01143, AC012366.1, DUSP11, AC073046.1, SH2D6, MRPL35, KDM3A, ZNF2, ENSG00000289685, ARID5A, INPP4A, CHST10, TGFBRAP1,
BUB1, LOC105373554, AC093675.1, WDR33, POLR2D, ENSG00000289374, PTPN18, PLEKHB2, HNMT, IFIH1, SSB, TLK1, ITGA6, PDK1, ENSG00000225205, ITPRID2, TFPI, PMS1, ORMDL1, GLS, AC005540.1, SATB2, SPATS2L, CLK1, NOP58,
ICA1L, ABI2, CCNYL1, FZD5, TNS1, TMBIM1, ACSL3, ITM2C, ENSG00000289018, AGAP1, ILKAP, RNPEPL1, LINC01730, PRNP, NINL, FRG1CP, ENSG00000291100, DUX4L37, FRG1BP, MCTS2, NOL4L, COMMD7, ENSG00000285382, NECAB3, AL121906.1,
PXMP4, PROCR, SPAG4, PLCG1, PLCG1-AS1, TOMM34, UBE2C, ENSG00000289895, LINC01270, ADNP, PPP1R3D, AL357033.3, LINC00659, OGFR, MIR124-3, HELZ2, LINC01426, ENSG00000159216, ENSG00000205622, LCA5L, SH3BGR, C21orf58, PCNT, UFD1-AS1, C22orf39,
ZNF74, TMEM191A, Z93930.2, Z95114.4, MYH9-DT, ENSG00000287236, CARD10, SH3BP1, ENSG00000285304, TRIOBP, POLR2F-AS1, MAFF, KDELR3, DNAL4, LOC124905119, RRP7A, PACSIN2, TRABD, HDAC11, HDAC11-AS1, MRPS25, TOP2B, TGFBR2, STT3B, ENSG00000288926,
GLB1, TMPPE, GOLGA4-AS1, SEC22C, NKTR, HIGD1A, ENSG00000280571, ANO10, ABHD5, ZNF501, RNF123, MST1, AMIGO3, AC096920.1, ENSG00000272762, CHDH, IL17RB, SLMAP, CEP15, PTPRG-AS1, ATXN7, SCAANT1, MAGI1, EOGT, ENSG00000244513,
PPP4R2, GRAMD1C, NDUFB4, RABL3, GTF2E1, FAM86JP, LINC02614, AC092903.2, PLXNA1, CDV3, SRPRB, AC080128.2, STAG1, STAG1-DT, PIK3CB, RASA2, PLCH1, ZBBX, GOLIM4, SKIL, TBL1XR1, DNAJC19, DCUN1D1, LIPH, MB21D2,
IDUA, AC147067.1, POLN, HAUS3, ENSG00000290263, LCORL, RBPJ, LIAS, RPL9, UBE2K, N4BP2, ATP8A1, ENSG00000260519, GNPDA2, NIPAL1, CNGA1, TEC, SLAIN2, OCIAD1, OCIAD2, USP46, USP46-DT, TMEM165, SCARB2, BMP2K,
BMP2K-DT, ENOPH1, LIN54, HERC5, METAP1, PAPSS1, SEC24B, SEC24B-AS1, SNHG8, SNORA24, GTF2IP12, ENSG00000291203, PDE5A, PRDM5, CCNA2, AC112236.2, SMARCA5, ENSG00000245112, ENSG00000288998, AC093599.1, MND1, TMEM144, DCTD, WWC2, WWC2-AS2,
LPCAT1, AC025754.1, DNAJC21, ANXA2R-AS1, MRPS30, MRPS30-DT, PARP8, ENSG00000289056, PELO-AS1, CCNO, MTREX, DHX29, PDE4D, PPWD1, CENPK, MCCC2, MAP1B, ENSG00000285804, MRPS27, LOC340090, ANKRA2, UTP15, FAM151B, FAM151B-DT, ENSG00000289462,
MIR2277, ENSG00000287180, LNPEP, PAM, NUDT12, MAN2A1, STARD4, STARD4-AS1, APC, SLC12A2, SLC12A2-DT, ISOC1, FNIP1, ENSG00000273217, ENSG00000279584, AFF4, AFF4-DT, FAM13B, ENSG00000246323, SIL1, MATR3, SPATA24, STING1, ENSG00000254363, VTRNA1-1,
ENSG00000292256, PCDHB2, DCTN4, ZNF300, AC134043.2, HMMR, WWC1, FGF18, CLTB, PRR7, ZNF354B, SQSTM1, SLC22A23, ECI2, ECI2-DT, AL136309.4, AL031123.2, HIVEP1, CAP2, ENSG00000227803, MBOAT1, ENSG00000288851, GMNN, LINC02980, H3C12,
ENSG00000176933, ZSCAN12, TUBB, GTF2H4, ENSG00000288473, VARS2, HCG27, AL662844.4, MICA, ENSG00000288587, SNORD48, SNHG32, RNF5, PBX2, TAPBP, ILRUN, ILRUN-AS1, BLTP3A, PPARD, STK38, KIF6, PTK7, SLC35B2, ELOVL5, COQ3,
SESN1, CEP57L1, HDAC2, NT5DC1, LOC124901385, LOC107986524, CITED2, UST, PLEKHG1, AL450344.3, MTHFD1L, SNX9, SERAC1, GTF2H5, DYNLT1, WTAP, LINC00574, TMEM184A, AC092171.4, TMEM106B, JAZF1, ENSG00000234336, ZNRF2, RP9P, ENSG00000287249,
DPY19L1, ELMO1, EPDR1, STARD3NL, AC211433.2, FZD1, ASNS, ENSG00000290830, POLR2J, ORC5, ATXN7L1, BCAP29, AC004839.2, IFRD1, METTL2B, MKLN1-AS, ENSG00000273297, AKR1B1, CNOT4, CREB3L2, RNU1-58P, EPHB6, CASP2, ENSG00000231840, TCAF1,
ZNF786, ACTR3C, LRRC61, ENSG00000188707, REPIN1, AGAP3, PRKAG2, PAXIP1, PAXIP1-DT, LMBR1, ZNF596, ENSG00000223508, AC004908.2, CLDN23, DLC1, DOCK5, FBXO16, ADAM9, TM2D2, KAT6A, AC084082.1, STAU2, ZFAND1, E2F5, ENSG00000260493,
WWP1, WWP1-AS1, PIP4P2, PTDSS1, ZNF706, NUDCD1, ENY2, SYBU, SACK1A, ZFAT, PTK2, GFUS, SLC33A2, RECQL4, LRRC14, ENSG00000233575, RIC1, INCR1, BRD10, MIR4665, GLDC, MAHAC, ENSG00000215237, ENSG00000291185, TUSC1,
UBE2R2-AS1, FANCG, ZBTB5, RNA5SP283, LINC01410, AL512625.3, FRG1JP, ZFAND5, ENSG00000288865, TRPM6, HNRNPK, ISCA1, ENSG00000287750, ENSG00000285907, ANKRD19P, LOC101929748, ENSG00000288271, ZNF484, AL161729.1, ZNF510, NR4A3, STX17, ENSG00000255145, NIPSNAP3A, STOM,
LOC102723324, ENSG00000229582, AK1, ENSG00000234771, AL161785.2, LINC01503, ENSG00000288956, CACFD1, OLFM1, NACC2, LINC02846, LCN8, RNF229, ENSG00000169093, PRKX, TBL1X, ZFX, ZFX-AS1, TAB3, ELK1, CCDC120, USP27X-DT, USP27X, GSPT2, FAM156A,
OPHN1, NONO, BRWD3, LOC124905202, FAM199X, AMMECR1, IL13RA1, C1GALT1C1, MEMO1P4, ENSG00000235189, MTM1, ENSG00000063587, NAA10, SPRY3, TMLHE, LINC01409, ENSG00000225880, LINC01128, ENSG00000230021, C1orf159, ENSG00000289610, HES3, THAP3, SLC25A33, CTNNBIP1,
DISP3, DHRS3, ENSG00000288927, AC254633.1, TMEM51, TMEM51-AS1, FBLIM1, SPEN, SPEN-AS1, IFFO2, HP1BP3, ENSG00000261349, HMGN2, SFN, MAP3K6, MECR, KPNA6, ENSG00000290045, AL596257.1, MIR6732, LINC02811, RIMS3, ENSG00000272145, RIMKLA, AL139289.3,
TMEM53, ARMH1, PRDX1, EPS15-AS1, COA7, TCEANC2, TMEM59, LINC00466, CACHD1, FUBP1, CTBS, ENSG00000284882, DDAH1, HS2ST1, CDC7, TLCD4, GPSM2, DENND2D, RAP1A, MOV10, MAGI3, VANGL1, IGSF3, ENSG00000290121, H2AC21,
ANP32E, RPRD2, PI4KB, AL391069.3, TDRKH, TDRKH-AS1, S100A6, DENND4B, HCN3, RXFP4, IGSF8, MIR5187, HSD17B7, MGST3, UCK2, CRYZL2P, RASAL2, RASAL2-AS1, ENSG00000289589, TSEN15, GS1-204I12.4, CDC73, NEK7, CAMSAP2, SHISA4,
ENSG00000228288, AC098934.4, PACC1, IARS2, CNIH4, DNAH14, LOC102723834, OBSCN-AS1, DISC1, PCNX2, ENSG00000251508, KCNK1, ENSG00000289305, LNCATV, GPR137B, ZNF695, CDNF, HSPA14, MSANTD7, MIR1915, OTUD1, AL512603.2, ENSG00000279029, NRP1, ZNF32,
AL137026.3, EGR2, ENSG00000228065, TYSND1, LRRC20, P4HA1, ENSG00000226659, TNKS2, TNKS2-DT, FFAR4, CCNJ, OLMALINC, ENSG00000289301, CNNM2, LOC107984265, XPNPEP1, ACSL5, NHLRC2, DCLRE1A, RGS10, FGFR2, CTBP2, AL157888.1, BCCIP, UROS,
FANK1, MGMT, GLRX3, AL592071.1, PKP3, SIGIRR, IRF7, EPS8L2, SLC25A22, CD151, AP006623.1, DUSP8, KRTAP5-AS1, AC090587.2, RRM1, SBF2-AS1, SAA3P, CD59, F2, ENSG00000288788, LINC02739, CHRM1-AS1, PPP1R14B, PPP1R14B-AS1, MAP4K2,
BATF2, TM7SF2, AP003068.1, ENSG00000289259, MALAT1, RIN1, RBM14, RBM14-RBM4, LRFN4, GSTP1, ENSG00000260877, CLPB, MRPL48, KLHL35, GDPD5, AQP11, SRSF8, DDX10, DLAT, IL18, TTC12, TTC12-DT, DDX6, AP004609.3, CBL,
OAF, ST3GAL4, AP000911.1, SCNN1A, CHD4, LPCAT3, SLC2A14, CDKN1B, PLEKHA5, AC009511.2, DNM1L, ENSG00000257718, SCAF11, SLC38A2, LIMA1, ATF7, ATF7-NPFF, GDF11, ESYT1, AC034102.6, MYL6, CS, ENSG00000257303, HSD17B6, PRIM1,
MBD6, CDK4, CAND1, ENSG00000289173, CNOT2, PRANCR, KCNMB4, TMTC2, AC091214.1, KITLG, LOC105369885, DUSP6, AC010201.3, GALNT4, ENSG00000270344, MRPL42, NDUFA12, TMEM263, ABTB3, ENSG00000258072, VPS29, RAD9B, ENSG00000278993, OAS1, DDX54,
RITA1, LINC01234, TBX3, TESC, ENSG00000258285, RNU4-2, CAMKK2, ENSG00000256742, TMEM120B, CFAP251, LINC02985, LINC00939, LINC02826, STX2, ENSG00000278872, EEF1AKMT1, FGF9, ENSG00000289860, ENSG00000289332, RNF6, AL138966.2, ENSG00000225039, UBE2L5, TSC22D1, ESD,
DLEU2, AL137060.3, MIR17HG, IPO5, UBAC2, UBAC2-AS1, TMTC4, ENSG00000289594, RAB20, TUBGCP3, TFDP1, PARP2, AL355075.4, RPPH1, OSGEP, APEX1, ENSG00000211808, C14orf93, DHRS4-AS1, DTD2, ENSG00000203546, ENSG00000289531, MAP4K5, ATL1, SAV1,
ENSG00000289866, GNPNAT1, GNPNAT1-DT, LGALS3, ATG14, PELI2, AL138995.1, DAAM1, PALS1, ACTN1-DT, DNAL1, RPS6KL1, TMED10, AL691403.2, ENSG00000283627, CALM1, CCDC88C, PPP4R3A, PAPOLA, ENSG00000260806, LOC105370645, VRK1, ENSG00000289049, ANKRD9, ZBTB42,
CEP170B, ENSG00000259580, EIF2AK4, NDUFAF1, LOC105370802, CEP152, ENSG00000259700, SHC4, EID1, DMXL2, TMOD3, MAPK6, MYO5A, CCNB2, TLN2, TIPIN, ENSG00000259347, CLN6, GLCE, MIR4513, SIN3A, ISL2, TSPAN3, CRABP1, ENSG00000260608,
ENSG00000291212, TICRR, ZNF774, CRTC3, FURIN, FAM174B, NR2F2, STUB1-DT, CRAMP1, IFT140, SNORA10, RAB26, ENSG00000289222, TNFRSF12A, CLDN6, AC108134.2, TFAP4, CORO7-PAM16, CORO7, PPL, AC026458.2, USP7, SMG1P1, RRN3P3, ENSG00000291060,
AC133552.5, AC145285.6, QPRT, ENSG00000238045, TBX6, AC116348.3, RNF40, CFAP119, HSD3B7, SIAH1, ZNF423, CNEP1R1, NOD2, CPNE2, ENSG00000260148, LOC388282, AC010542.4, CKLF, CKLF-CMTM1, CMTM3, NOL3, BCAR1, AC099524.1, ENSG00000289733, BANP,
SPATA2L, TUBB3, AC092143.2, URAHP, TLCD3A, SLC43A2, RILP, MNT, ANKFY1, KIF1C, INCA1, FXR2, ENSG00000288929, ENSG00000280046, ENSG00000214999, PEMT, AC020558.1, RAI1, TLCD1, ENSG00000290928, C17orf75, CCL2, TADA2A, DUSP14, ENSG00000289110,
PCGF2, PLXDC1, ENSG00000278954, CNP, RUNDC3A, CCDC43, ENSG00000279879, MAP3K14, PLEKHM1, ATP5MC1, IGF2BP1, AC091133.3, LOC124904154, RNFT1, RNFT1-DT, SMURF2, ENSG00000291117, LOC124904048, AMZ2, AC005332.1, SPHK1, ENSG00000267737, SCAT1, CBX8, TMEM105,
AC110285.5, NPLOC4, TSPAN10, AC145207.2, SLC16A3, QTGAL, AP001033.3, ZNF519, ANKRD20A5P, CYP4F35P, AC011731.1, ZSCAN30, ZNF271P, AC011815.1, MOCOS, COSMOC, ENSG00000267764, DYM, ACAA2, SCARNA17, ENSG00000267322, ENSG00000252139, MYO5B, ARID3A, CNN2,
ARHGAP45, STK11, PWWP3A, REEP6, PCSK4, TCF3, SPPL2B, LSM7, LINC01775, FEM1A, AC005523.1, SH2D3A, MAP2K7, AC010336.1, ICAM4-AS1, ZNF833P, GCDH, MRI1, IL27RA, AC022098.2, AC011509.3, SYDE1, BRD4, LOC124904643, SLC27A1,
PGLS, PGLS-DT, MPV17L2, MIR3188, PGPEP1, ISYNA1, ENSG00000288837, ZNF506, ENSG00000267581, ZNF93, ZNF682, ZNF85, ZNF257, ZNF681, ZNF507, ZNF792, HAUS5, HAUS5-DT, APLP1, ENSG00000280194, WDR62, THAP8, ZNF790-AS1, PAK4, AXL,
XRCC1, PVR, NECTIN2, ZNF296, PPP1R13L, POLR1G, INAFM1, BICRA, BICRA-AS2, SACK1E, AC011450.1, ZNF473CR, ZNF473-AS1, Metazoa_SRP, LOC122539214, AC245052.1, EPS8L1, TNNT1, TNNI3, UBE2M, LOC101929691, ODC1, ENSG00000257135, VSNL1, KCNS3,
ENSG00000235497, DNAJC27, DNAJC27-AS1, EFR3B, DNMT3A, ENSG00000289567, PREB, SNX17, SUPT7L, SLC4A1AP, CYP1B1, CYP1B1-AS1, CALM2, ENSG00000273269, REL, REL-DT, ENSG00000212978, DEMA1, XPO1, PELI1, ANTXR1, TET3, WDR54, ENSG00000159239, C2orf81,
LBX2, LBX2-AS1, LOXL3, SEMA4F, KCMF1, ST3GAL5, ENSG00000232504, NMS, MAP4K4, PAX8-AS1, ENSG00000287165, WASH2P, MAP3K2, MAP3K2-DT, AC010976.1, LINC03124, GPR39, CERS6, BBS5, ENSG00000251569, GAD1, DLX1, MAP3K20, UBE2E3, ENSG00000236153,
ENSG00000260742, ANKAR, PGAP1, NDUFB3, HYCC2, ALS2, NBEAL1, RAPH1, IDH1, IDH1-AS1, PIKFYVE, TUBA4A, INHA, OBSL1, LOC105373888, ENSG00000231802, AP1S3, GIGYF2, GPC1, SOX12, SCRT2, ENSG00000270299, ENSG00000274949, MKKS, ZNF341,
LOC124904890, PIGU, ACSS2, SACK1D, DHX35, ENSG00000261431, AL023803.3, PLTP, ZNF334, ADNP-AS1, PMEPA1, NKILA, RPL7P3, ENSG00000125514, LINC01056, EEF1A2, LOC105377134, ENSG00000232118, CBR3-AS1, DOP1B, PSMG1, SUMO3, ITGB2, LOC101928796, BID,
ESS2, ENSG00000284130, IGLV3-19, RSPH14, SMARCB1, XBP1, NF2, SMTN, DRG1, PVALB, Z82185.1, MPST, TST, H1-0, GCAT, MICALL1, DDX17, CBY1, FAM227A, LOC101927344, CYB5R3, ATXN10, LOC730668, LOC124905134, BX539320.1,
SCO2, TYMP, LINC00620, AC090945.1, PLCL2, MIR4442, MYD88, ACVR2B-AS1, ENSG00000223797, ZNF502, SLC26A6, P4HTM, LOC124909376, USP4, MST1R, AC105935.1, RASSF1, PCBP4, ACY1, ALAS1, GNL3, PBRM1, SPATA12, THOC7, ARL6IP5,
FAM86DP, LINC02018, RIOX2, AC026100.1, ENSG00000240766, AC108693.2, GSK3B, CHCHD6, MBD4, IFT122, NPHP3, NPHP3-AS1, NPHP3-ACAD11, ESYT3, TRPC1, SLC9A9, ENSG00000279320, TSC22D2, AC104472.1, IQCJ-SCHIP1, TRIM59, TRIM59-IFT80, NMD3, AC069243.1, B3GNT5,
KLHL24, AC131235.3, EHHADH, MIR5588, SENP2, FGF12-AS2, APOD, PIGX, CEP19, DLG1-AS1, SLC26A1, FGFRL1, RGS12, FAM86EP, ENSG00000253917, MRFAP1L1, CPEB2, CPEB2-DT, RHOH, RBM47, SRD5A3-AS1, HPSE, ENSG00000284968, HSD17B11, RAP1GDS1,
ENSG00000214559, ENSG00000289532, PPP3CA, ETNPPL, ENSG00000288913, USP53, ENSG00000178636, TRPC3, TRPC3-AS1, BLTP1, SLC7A11, ENSG00000196951, TBC1D9, GAB1, SH3D19, TRIM2, SH3RF1, AC099343.2, LINC02982, MRPL36, LINC02236, DAP, DAP-DT, MTMR12, WDR70,
OSMR, ENSG00000249740, TTC33, GHR, ENSG00000286656, ENSG00000289206, NDUFS4, IPO11, MAST4, ENSG00000248884, ARHGEF28, ENC1, F2RL1, ENSG00000289924, FER, PJA2, EPB41L4A-AS3, DTWD2, ALDH7A1, TGFBI, SMAD5, CTNNA1, CTNNA1-AS1, EIF4EBP3, VTRNA1-2,
PCDHB9, PCDHGB1, AC005618.3, SPRY4, LINC01844, PRELID2, TCERG1, MRPL22, CYFIP2, ENSG00000253653, NPM1, UBTD2, ENSG00000253428, PDLIM7, MAPK9, MAPK9-DT, MIR4638, FOXC1, GMDS, GMDS-DT, LINC01011, NQO2, NQO2-AS1, RPP40, TXNDC5,
TMEM14C, MYLIP, HFE, ENSG00000283064, ENSG00000216331, LOC101928743, BTN3A2, GUSBP2, ENSG00000290009, ZSCAN31, ENSG00000289467, ENSG00000290051, ENSG00000286819, Z98745.2, C6orf136, TCF19, CCHCR1, GPSM3, MIR219A1, RING1, ENSG00000288751, LHFPL5, CMTR1, FOXP4, FOXP4-AS1,
GTPBP2, CD2AP, ENSG00000270761, MCM3, LRRC1, LRRC1-DT, PHF3, LMBRD1, OGFRL1, MYO6, SNHG5, MANEA, MANEA-DT, LIN28B, LIN28B-AS1, ENSG00000290011, QRSL1, ENSG00000286691, REV3L, MROCKI, DSE, NUS1, ENSG00000289372, MAN1A1, AL078600.1,
TBC1D32, ENSG00000218725, EPB41L2, ADGRG6, RAB32, ENSG00000220347, SRP72P2, AL627422.2, LINC02901, MPC1, ENSG00000261420, ADAP1, SNX8, LFNG, TTYH3, BZW2, LOC105375170, IGF2BP3, HOXA11, HOXA11-AS, ENSG00000273961, ENSG00000243766, ENSG00000276609, ENSG00000278708, CPVL,
CHN2, AC004593.2, ENSG00000281039, BBS9, TBX20, ENSG00000289335, LOC124901619, SNHG15, ENSG00000280890, ENSG00000227910, ENSG00000287588, LIMK1, POR, MIR4651, ADAM22, AC003991.1, SRI, CYP51A1, CYP51A1-AS1, AC092849.2, SLC12A9, SLC12A9-AS1, ZC3HAV1L, KDM7A, KDM7A-DT,
AGK, AGK-DT, TRBV13, CUL1, ENSG00000239911, ENSG00000289473, AGPAT5, ENSG00000249898, ENSG00000253695, PINX1, LOC105379321, TNFRSF10D, TNFRSF10A, TNFRSF10A-DT, ENTPD4, ENSG00000253390, KIF13B, RAB11FIP1, PLEKHA2, AC064807.3, NDUFAF6, MTERF3, RNF19A, SAMD12, ENSG00000281641,
TBC1D31, AC068228.3, RNF139, RNF139-DT, ENSG00000253438, MIR1204, DENND3-AS1, LY6S-AS1, RHPN1, RHPN1-AS1, GSDMD, EEF1D, PYCR3, SHARPIN, KANK1, AL161449.2, TTC39B, CDKN2A, CDKN2B-AS1, AL449423.1, AQP7, LOC105376020, ATOSB, CCDC107, RMRP,
GNE, SHB, ALDH1B1, CEMIP2, H3P32, SYK, PHF2, PTPDC1, TMOD1, ANKS6, FKTN, FKTN-AS1, EPB41L4B, TRAF1, LMX1B-DT, LMX1B, TOR2A, TBC1D13, FNBP1, FIBCD1, RALGDS, BRD3OS, TRAF2, MIR4479, TOR4A,
MRPL41, ENSG00000169084, ZBED1, ARSD, ENSG00000285679, PRPS2, CTPS2, CDKL5, SMS, ZNF630, AC244636.3, PLP2, CCNB3, HUWE1, UBQLN2, PJA1, NALF2, MED12, PBDC1, RADX, ACSL4, ENSG00000289365, PLS3, ENSG00000101883, NKAPP1,
CT45A1, MECP2, ENSG00000291215, AL645608.4, ARHGEF16, SMIM1, ICMT-DT, GPR153, PER3, PIK3CD-AS2, KIF1B, SRM, RNU5E-1, AL021155.5, PLOD1, OTUD3, EIF4G3, STPG1, MACO1, SLC9A1, XKR8, AL512288.1, AL353622.2, AGO4, STK40,
BMP8B, LOC101929536, CITED4, ENSG00000287587, CCDC30, ERMAP, SLC2A1, SLC2A1-DT, ST3GAL3, ENSG00000236200, FAAH, TTC39A, LRP8, PATJ, ENSG00000271200, GNG12-AS1, SRSF11, ANKRD13C, ANKRD13C-DT, SELENOF, HFM1, ENSG00000226822, KCNC4, KCNC4-DT, PPM1J,
ENSG00000261595, MAB21L3, AL390066.1, HJV, RNVU1-21, MIR5087, RNVU1-3, LINC00869, ENSG00000206828, H2AC20, ENSG00000203804, ENSG00000289457, AL590133.1, S100A10, FLG-AS1, ENSG00000238279, S100A2, RAB13, ENSG00000285641, MIR190B, IL6R, RAB25, ENSG00000279430, PEA15, ITLN1,
TSTD1, ENSG00000270149, AL356441.1, MAEL, ILDR2, PRDX6-AS1, DARS2, CENPL, MRPS14, SOAT1, IER5, GLUL, LAMC1, PTGS2, ENSG00000273129, PHLDA3, ELF3, ENSG00000234678, AL691482.3, AL592146.1, LEMD1, ENSG00000203709, ENSG00000288738, NEK2, LPGAT1,
LPGAT1-AS1, LIN9, PARP1, ITPKB, PSEN2, ENSG00000288674, CDC42BPA, MAP3K21, TARBP1, ENSG00000258082, ENSG00000229291, PITRM1, PROSER2, CAMK1D, MCM10, ENSG00000237470, STAM, STAM-DT, PLXDC2, LOC124902388, MIR1915HG, SKIDA1, AL358780.1, LRRC37A6P, MAP3K8,
ENSG00000289874, ENSG00000226386, ENSG00000290535, SEPTIN7P9, ENSG00000230555, PRKG1, REEP3, LOC124902439, DNA2, KIFBP, PSAP, MCU, BMPR1A, AC067750.1, ENSG00000271880, ENSG00000272734, AL136982.7, NUTM2A-AS1, LINC00863, PANK1, HECTD2, CNNM1, CASP7, EIF3A, ENSG00000289126,
SFXN4, PTPRE, LRRC27, ENSG00000289039, ENSG00000289633, FUOM, PGGHG, IFITM2, ENSG00000288681, IFITM3, LRRC56, AP006621.1, NAP1L4, OSBPL5, MIR4687, TRIM34, ZNF214, NLRP14, EIF4G2, FAR1, ENSG00000254791, PSMA1, ENSG00000256206, CYP2R1, MPPED2,
C11orf91, FBXO3, LINC02722, TP53I11, CTNND1, STX3, LOC105369329, DAGLA, EEF1G, ENSG00000289562, PLAAT3, MACROD1, ENSG00000288852, FERMT3, NEAT1, ENSG00000278144, ENSG00000278050, PELI3, CLCF1, RAD9A, ALDH3B1, SHANK2, INPPL1, ATG16L2, ENSG00000285693,
POLD3, ARRB1, SYTL2, EED, ENSG00000288809, SLC36A4, LINC02762, KMT2A, NECTIN1, ENSG00000254854, LOC107984399, UBASH3B, ACAD8, THYN1, ENSG00000151067, FOXM1, RHNO1, LOC124902860, LPAR5, FAM86FP, AC092745.5, PHC1, AC006581.2, APOLD1, AEBP2,
LDHB, ENSG00000285854, KRAS, AC087239.1, ENSG00000289928, PTHLH, SLC2A13, ENSG00000289046, SLC38A2-AS1, SPATS2, SMAGP, TARBP2, AC023509.3, HOXC9, OR10AE3P, RAB5B, MYL6B-AS1, SHMT2, AC137834.2, COXFA4L2, GNS, ENSG00000288591, AC020656.2, ENSG00000258168, RAB21,
PLXNC1, AC073655.3, PGAM1P5, SNRPF, SNRPF-DT, AC007656.2, GAS2L3, DAO, AC007637.1, TRPV4, MIR4497, TCTN1, MAPKAPK5, MAPKAPK5-AS1, ENSG00000292259, ANAPC5, CCDC62, TMED2, ENSG00000247373, TCTN2, NCOR2, TNFRSF19, LNX2, PDS5B, AL139383.1,
EXOSC8, ELF1, ENSG00000290856, RBM26, RBM26-AS1, FGF14-IT1, FGF14-AS2, NDRG2, ENSG00000259003, ENSG00000259054, IRF9, LINC01551, ENSG00000258474, EGLN3, NFKBIA, SLC25A21, SLC25A21-AS1, MIA2, MIA2-AS1, NEMF, GNG2, ERO1A, PSMA3, PCNX4, PCNX4-DT,
RHOJ, TMEM229B, PLEKHH1, LOC124903342, ALDH6A1, LIN52, YLPM1, FLVCR2, FLVCR2-AS1, TGFB3, ENSG00000275198, RPS6KA5, GPR68, TRIP11, ATXN3, SERPINA1, ENSG00000289541, AL049839.3, AMN, TNFAIP2, ENSG00000289917, ENSG00000259717, ZFYVE21, XRCC3, PPP1R13B,
PPP1R13B-DT, AL132712.1, SIVA1, AC127522.1, TJP1, AC022613.2, FAN1, THBS1, DNAJC17, ZFYVE19, RTF1, ITPKA, JMJD7-PLA2G4B, JMJD7, AC020659.2, SORD, AC051619.7, SLC27A2, SCG3, MAPK6-DT, CCPG1, PIERCE2, LIPC, SLTM, FAM81A,
ENSG00000273721, PPIB, THSD4, LOXL1-AS1, SEMA7A, COX5A, RPP25, CHRNA5, MORF4L1, AKAP13, MIR7706, ARPIN, ARPIN-AP3S2, TTLL13, ENSG00000261147, MCTP2, LRRK1, ALDH1A3-AS1, ENSG00000226942, RHBDF1, SPSB3, NUBP2, AMDHD2, PRSS30P, PRSS22,
AC003965.2, AC025283.2, DNASE1, TRAP1, SOCS1, RMI2, LOC105371083, MIR193BHG, RPS15A, ITPRIPL2, ENSG00000261427, ENSG00000291073, RRN3P1, SCNN1G, GGA2, KIF22, MVP, ZNF747, ZNF747-DT, ENSG00000261459, VKORC1, SHCBP1, ADCY7, BRD7, AC007493.2,
AC018553.2, IRX5, ENSG00000289307, MT2A, SLC12A4, PDXDC2P-NPIPB14P, PDXDC2P, ENSG00000290709, PDPR, ZNRF1, MPHOSPH6, ENSG00000261029, MEAK7, KIAA0513, ZCCHC14, ZCCHC14-DT, MVD, SNAI3-AS1, RNF166, AC135782.3, PITPNA, ENSG00000279040, UBE2G1, SPAG7, AC004771.4,
NLRP1, ENSG00000267047, ENSG00000267532, SNORA48, MIR4521, PMP22, LOC124903931, ENSG00000279660, ZNF286A, ENSG00000255104, FLCN, ENSG00000264187, EPN2, SPECC1-DT, MYO18A, NSRP1, AC104984.2, hsa-mir-423, MIR423, MIR3184, AC138207.4, ENSG00000264148, ENSG00000266865, LOC107984974, RFFL,
ENSG00000267321, MLLT6, AC006449.2, LOC100287808, GSDMA, RARA, TOP2A, IGFBP4, LOC105371773, KRT15, JUP, STAT5A, STAT3, AC100793.2, CNTD1, COA3, ETV4, PLCD3, ACBD4, ITGB3, ENSG00000259753, AC018521.3, HOXB3, HOXB4, HOXB6,
NXPH3, ABCC3, ANKRD40CL, MIR8059, AC005920.1, AC005920.3, SPAG9, YPEL2, ACE, MAP3K3, TCAM1P, PRR29, SNORD104, SNHG25, SNORA50C, ENSG00000281311, LRRC37A3, HELZ, ENSG00000266473, WIPI1, RAB37, HID1, TMEM94, ERLN, AC087289.5,
SNHG16, AC015802.4, MGAT5B, SLC25A10, METRNL, PPP4R1, ENSG00000263627, GNAL, AP005137.2, LDLRAD4, LAMA3, RNF125, ENSG00000263917, TPGS2, KIAA1328, IER3IP1, ENSG00000267228, SKA1, TCF4, LOC105372126, WDR7, MBP, ADNP2, MISP, AC027307.3,
ZNF77, NFIC, DOHH, MFSD12, AC005786.2, STAP2, SH3GL1, PLIN3, SAFB2, SAFB, KHSRP, MIR6791, CD320, NFILZ, SPC24, ENSG00000267598, PRKACA, CYP4F11, HSH2D, NR2F6, AC010319.5, TM6SF2, ENSG00000267629, ENSG00000259242, LPAR2,
ZNF626, ENSG00000269110, AC074135.1, ZNF726, GRAMD1A, ENSG00000269303, FXYD3, CAPNS1, LINC00665, KCNK6, AC005625.1, ENSG00000268510, SERTAD3, ZNF574, ENSG00000289115, ERF, ENSG00000268643, ZNF576, SRRM5, SMG9, IGFL4, HIF3A, AC011466.1, KDELR1, LHB,
CLDND2, C19orf84, CNOT3, ZIK1, ZNF132, ENSG00000269473, ENSG00000236008, KIDINS220, MATN3, HADHA, ENSG00000227938, PPP1CB, LOC100505774, EIF2AK2, LINC03063, EPAS1, EPCAM, ENSG00000234690, SPTBN1, EHBP1, ENSG00000226756, NFU1, ENSG00000289615, PRADC1, MTHFD2,
TMSB10, ZNF892, ENSG00000289370, DUSP2, TMEM131, MGAT4A, LINC01102, FBLN7, CCDC74B, CCDC74A, QTMAN, EPC2, LYPD6, RIF1, AC096589.1, BAZ2B-AS1, TTC21B, PHOSPHO2, CFAP210, ENSG00000213160, ATF2, MIR933, AC096649.1, CHROMR, NCKAP1,
GULP1, ZDBF2, PLEKHM3, KANSL1L, AC006994.2, ACADL, LANCL1, CPS1, CATIP-AS1, ENSG00000288819, USP37, CNOT9, TTLL4, CFAP65, RETREG2, ZFAND2B, FARSB, MIR4777, PDE6D, USP40, HJURP, MSL3P1, MIR6811, ENSG00000233806, SLC4A11,
AL109976.1, OTOR, LINC00237, GINS1, ENSG00000289872, DSN1, MTCL2, SNORA71E, TOP1, PKIG, WFDC10A, TNNC2, SNX21, PCIF1, ENSG00000224565, RNU6-919P, RIPOR3-AS1, ENSG00000231703, GNAS, NELFCD, ENSG00000285091, LAMA5, YTHDF1, FNDC11, SAMD10,
ANKRD20A11P, MIR99AHG, CXADR, NCAM2, TMEM50B, LOC124905013, AF129408.1, GET1, ZBTB21, ZNF295-AS1, PDE9A, CSTB, PRMT2, ENSG00000289511, ENSG00000283023, SEPTIN5, SEPT5-GP1BB, ENSG00000284630, ENSG00000289564, IGLVI-42, AC244250.1, BCR, BCRP8, ZC3H7B, TEF,
SMDT1, LINC01315, RTL6, PRR5, TTC38, CERK, ENSG00000226954, PIM3, SLC6A6, LINC00690, RARB, OSBPL10, ZNF860, GPD1L, ENSG00000223899, ACVR2B, CTNNB1, ENSG00000230084, ZKSCAN7, ENSG00000236869, ZDHHC3, CAMP, QRICH1, LAMB2, RASSF1-AS1,
DUSP7, TWF2, NISCH, PRICKLE2, MIR1284, ENSG00000242759, BBX, IFT57, LOC124909412, SEC22A, RAB43, HMCES, AC137695.3, FAM86HP, AMOTL2, PPP2R3A, XRN1, PLOD2, PLSCR4, WWTR1, WWTR1-AS1, PFN2, ERICH6, ERICH6-AS1, P2RY1
